# lysosomal HOPS complex

Organism: Drosophila melanogaster
Source: Gene Ontology annotations
Aspect: cellular component
Evidence codes: IBA biological aspect of ancestor

Any HOPS complex that is part of a lysosomal membrane.

Genes annotated directly (1):
- Vps39 (Vacuolar protein sorting 39): part of, IBA

Identifier: GO:1902501
Synonyms: lysosomal membrane HOPS complex
Parent terms: is a vacuolar HOPS complex; part of lysosomal membrane
